# SU 5416 CTD 00003630

Organism: Homo sapiens
Source: Enrichr library DSigDB
Set type: genes related to a drug: targets, kinase assay hits, perturbation signatures and literature links
Resource: http://tanlab.ucdenver.edu/DSigDB/DSigDBv1.0/

Genes (33):
APOBEC3G, AKT1, TNNT2, CHRM1, MAPT, TNNI3, DRD2, APOBEC3F, GFER, EHMT2, YES1, DRD1, MPHOSPH8, FLT3, MCOLN1, BCL2L1, CFTR, KDR, SENP8, USP1, AHR, VEGFA, MCL1, NLRP3, RPS6KB1,
HIF1A, KCNH2, PRMT1, NOS2, TNNC1, KIT, AVPR1A, IDE
